Organism: Mus musculus
Source: MSigDB 2026.2.Mm, Mammalian Phenotype Ontology

Members (10):
- Fgf10 (fibroblast growth factor 10)
- Fgfr2 (fibroblast growth factor receptor 2)
- Gli3 (GLI-Kruppel family member GLI3)
- Lef1 (lymphoid enhancer binding factor 1)
- Lrp4 (low density lipoprotein receptor-related protein 4)
- Mir31 (microRNA 31)
- Msx2 (msh homeobox 2)
- Net1 (neuroepithelial cell transforming gene 1)
- Pax3 (paired box 3)
- Tbx3 (T-box 3)

Set: MP_ABNORMAL_MAMMARY_GLAND_EMBRYONIC_DEVELOPMENT
aberration in the differentiation of the mammary gland during early embryogenesis
Exact source: MP:0004135
